Organism: Homo sapiens
Source: Harmonizome dataset Pathway Commons Protein-Protein Interactions
Set type: interacting protein
Association: protein-protein associations from low-throughput or high-throughput protein-protein interaction data
Measurement: association by data aggregation

Genes (703):
PCF11, PFKP, CAPG, PSMC6, RBMX, RING1, SND1, GATAD2B, BTAF1, PSMD13, ATM, NBN, RBM45, NUDC, INTS13, INTS12, RPL22, CCT8, UBE2M, DOCK1, TAF9, WDR18, CNOT3, AFG2B, HNRNPA3,
COPB1, FASN, PPP1CA, ECT2, RPL3, CDC27, GMPS, BRIX1, SNRPD3, BRD2, SCRIB, CDK9, SEC24C, MAD1L1, SUMO1, CHEK1, NCAPG, LMO7, EPB41L3, BAZ1A, ANXA7, MAP2K2, SFI1, PLRG1, EDC4,
PHGDH, DYNC1LI1, GTF3C1, PUM1, RXRB, SEH1L, BZW2, HBS1L, CCT3, PSMC1, UBE2Q1, NDC80, NUP153, RIOK1, SRSF1, SEC23B, MYH9, HNRNPM, ARGLU1, SMC1A, EEF1A1, LRRC1, TRMT1L, SHROOM3, HUWE1,
ZBTB7C, XPO5, PBRM1, TRIP12, RBM7, STAT3, GSDME, PAK4, CPNE3, EHMT1, ELP1, WDR5, PLEC, ACTR1A, MLH1, SNRPD1, MORF4L2, LRRC47, FYTTD1, NCAPH, SRSF2, DNM2, PRKDC, TLN1, ANAPC1,
MSH2, ERCC6L, CDC20, SRP68, GAPDH, TUBB1, MORF4L1, SNW1, THAP1, SNRNP40, TUBB4B, BZW1, SF3B1, EIF4G2, RBM14, SYMPK, HSPA8, SMC3, ELAVL1, KPNA2, RPL36, CCT7, ABCF1, VIM, DMAP1,
SFPQ, KTI12, CPSF1, THOC1, TAF5L, DNAJA1, RBBP7, POLR2E, PPM1D, TRIP13, TAOK1, CTNNA1, AURKB, RUVBL2, EIF3G, HSPA6, DDX1, ETV6, U2SURP, RPL24, HNRNPU, LRWD1, CCT5, IPO5, EIF2S1,
ATRX, SRRM2, PTBP2, MTA3, VASP, HSPA5, ACTL6A, TUFM, DOCK5, SF3B4, RPL12, ORC2, CDK3, MARK2, HNRNPR, CAND1, HIP1R, RPS6KA4, UBE2S, EXOC3, RFC3, PPP2R1B, CCT2, OXSR1, LENG9,
GEMIN6, BABAM1, PCNT, XRCC6, STK24, SUPT16H, NCAPD2, TIAL1, CTTN, SRRM1, INTS3, TRAP1, PSMC5, APBB1IP, TRUB1, GTF3C5, EIF3I, DDX47, RPL4, DCTN1, PARVB, SMARCAD1, ZNF326, RPL7A, ILF2,
EIF4A1, KDM1A, SPTAN1, CDC16, ARF5, RNF17, GAN, GCN1, TUBA1C, LDLRAP1, RPS19, CHD4, DDX46, CHD8, DIAPH3, BUB3, SNAPC4, DDX39A, GTF3C3, KHDRBS1, ATR, PKN2, KPNB1, SF3A1, PSMC3,
RACGAP1, HSP90B1, CPSF2, HIC2, BID, EIF3E, RPL23A, RPS13, DCTN2, SF3B2, DSP, EIF2D, USP48, CDC5L, CDC73, COPS5, ENAH, MATR3, MELK, RPS25, EXOC4, NAT10, RPS6KB2, SSUH2, SNRPA,
MLKL, FUS, RFX5, PLK1, TOX4, HSPB1, ANXA11, HNRNPD, NSUN5, USO1, RALY, CHD3, ARHGEF2, CCNB1, SEC31B, UNC45A, PARP4, AP3B1, METTL13, PKP3, PSTPIP2, CLINT1, DYNC1H1, IK, NR2C2,
TPX2, PDCD6IP, RBM15, WIZ, ZC3HC1, TUBGCP4, YY1, THRAP3, RAVER1, SRSF5, POLR2A, KMT2D, SMARCC2, HNRNPA1, NPM1, AHNAK, FUBP1, DIDO1, OLA1, DDX39B, GULP1, RIF1, DDX6, EXOSC6, FANCD2,
TSG101, MTREX, PSMD11, USP10, TANC2, LMNA, MED12L, BCLAF1, RPS14, ANAPC2, SEPTIN7, COPA, PRPF6, NF1, AURKA, WRNIP1, FANCI, LIMS1, NUP107, ACTB, CDK1, MPP2, TRRAP, TTK, SART1,
CAPZA1, EXOC7, ADNP, ARF4, HSPA12A, RAE1, DDX19B, GTPBP1, FIP1L1, ARFIP1, NUP155, RBBP4, THOC2, TMOD3, PTBP1, SNRPB2, RNF32-DT, U2AF2, UBN1, SF3B3, RBM39, RBM4, EIF4A2, SPEN, KIF4A,
NCOR1, PSMD3, PELP1, ATG5, CCT6A, CLP1, BLM, EXOC2, EBNA1BP2, PRCC, TNPO1, ABCF3, SRSF11, RPS18, PAXIP1, ARFGEF2, TMPO, SMC2, UBE2N, PDLIM7, MSH6, SRP72, SNX2, PURA, BCAS2,
SRSF7, HNRNPF, MVP, AP1B1, KPNA1, NFIC, PARP1, PELO, COPG2, CTNND1, TUBGCP3, NIPBL, PNN, RBM17, CHD1L, COPB2, HIRA, NELFB, PRKAG1, SF3A2, DDX21, KNL1, HDAC2, ERCC1, SPTBN1,
GSPT1, GNAS, VPS33B, KIF27, RANBP2, PARVA, SREK1, CPSF4, CSTF3, GTPBP4, MED4, VPS33A, PRMT6, DEPDC7, SNX12, SEC23A, TUBB3, CHD7, EIF2S3, DRG1, NIBAN2, DDX41, UPF1, EXOSC10, LAS1L,
GEMIN4, EXOC5, HSP90AA1, SRSF6, RAD50, XRN2, KIFBP, TUBB, HDAC1, RAD18, PABPN1, YEATS4, CSE1L, PABPC1, ANLN, YTHDC2, SRP54, GTF3C4, EIF2S2, VPS51, PWP1, POLR3E, RCOR1, DDB1, DDX3X,
LUC7L2, VRK1, HELLS, DHX8, PRPF8, FEN1, DOCK2, NR2F2, ARHGEF1, CPSF7, SMCHD1, EHD1, MAGEE2, SNUPN, YLPM1, TUBGCP2, TNFAIP2, RNF130, KIF11, UBC, TLN2, PRPF40A, EIF4A3, HSPD1, HNRNPC,
HNRNPK, PPP2R1A, NONO, KIF21A, SCAF8, DDX23, PSMD2, IQGAP1, CDC23, ETF1, INTS8, NFKB2, ARCN1, RFC2, CHERP, NELFCD, INTS1, YBX3, TBL1XR1, SHC1, PSMD12, RPLP0, PFKM, DPF2, EPPK1,
RPS3, EFTUD2, EXOC1, PICALM, STAG2, MACF1, AQR, NACC1, SMARCB1, MED16, PCBP1, POGZ, TRIM28, DTYMK, PRP4K, LRRC40, DDX19A, FAF1, POLR3D, RBM10, TAF15, MYBBP1A, CPSF3, AKAP8, TUBG1,
FHOD1, SETX, COPS3, CNOT10, SMARCD1, FERMT1, CCNT1, DDX17, NUCLEOLIN, CNOT1, RNF2, HLTF, NR2F6, TARDBP, TPR, RPL19, VPS36, SUPV3L1, XPO6, EIF2B4, HNRNPH1, CNOT12, GNA14, GTF3C2, TCP1,
DDX42, ERAL1, ATG16L1, SEPTIN9, RFC5, DHX15, SNRNP200, SMC4, POLR1C, SRP19, PTBP3, UBA5, CUL1, CCT4, USP39, TRIM21, SNRNP70, BRD7, MAP2K4, MAP2K3, DNM1L, POLD1, HNRNPA0, GNB3, NUDT21,
HNRNPA2B1, DOCK8, RPL31, UBL4A, BCL7C, API5, HDLBP, CDKN2AIP, ARID1A, UMPS, RPL13, ROCK2, ILK, RAD21, GOLGB1, PSMD1, GTF2I, CDK12, STAG1, SMN2, RFX1, TUBA4A, DYNC1LI2, EWSR1, BRD8,
SMARCE1, KANSL1, NUF2, NSF, EIF5B, NRG1, MBD3, DIAPH1, PRPF19, MDN1, MRE11, COPS6, DHX9, DNAJC13, TUBA3E, KIF2C, YWHAE, CWC15, RPL8, STAB1, U2AF1, UCHL5, TWF1, HSP90AB1, SF3A3,
NUP37, PIK3R4, ITPK1, ANAPC7, PAK1, GPS2, HTATSF1, ARAP1, SHOC2, PPFIA1, WDR33, NUP93, EPS8L2, ELF2, SNRPA1, SIN3A, ILF3, POLE, UPF2, CKAP5, ORC3, NOLC1, SRSF3, MED12, SENP3,
SYNCRIP, PUF60, HNRNPAB, PSMC2, HAUS7, SMARCA2, G3BP2, SMARCA5, ACIN1, COPG1, NCOR2, EIF3H, GATAD2A, TAF12, RBBP5, MAP2K7, RTCB, MAGED2, ZNF638, MYO15B, IPO9, SMARCC1, MTA2, INTS6, CLASP1,
NDUFB5, PUM2, WAPL, SNRPE, SQSTM1, PCBP2, BUB1B, RFC4, SUGT1, CARD10, ACTR2, SRSF4, BRD4, IPO7, EIF3B, PRPF3, SCYL2, EEFSEC, BUB1, EHD4, RUVBL1, MAP7, PSMC4, EIF3L, USP24,
CSK, RANGAP1, DDX5

Gene set: SPATA5
spermatogenesis associated 5.  (NCBI Entrez Gene Database, 166378)
Link: http://www.ncbi.nlm.nih.gov/gene/166378
